Organism: Homo sapiens
Source: GenCC gene-disease validity submissions

Genes (1):
- RRM1 (ribonucleotide reductase catalytic subunit M1): limited (autosomal recessive, Ambry Genetics); limited (autosomal dominant, Ambry Genetics)

Disease: progressive external ophthalmoplegia with mitochondrial DNA deletions
Identifier: MONDO:0000090
